Organism: Homo sapiens
Source: GeneSigDB
Tissue: Prostate
Study organism: Human
Platform: Custom cDNA Array
Source paper: PMID 18398820, table41

Genes (44):
- CAPN2 (calpain 2)
- KRT17 (keratin 17)
- OTUB2 (OTU deubiquitinase, ubiquitin aldehyde binding 2)
- RAB27B (RAB27B, member RAS oncogene family)
- PDCD10 (programmed cell death 10)
- SASH1 (SAM and SH3 domain containing 1)
- GLO1 (glyoxalase I)
- FAM107B (family with sequence similarity 107 member B)
- MRPL19 (mitochondrial ribosomal protein L19)
- ELF3 (E74 like ETS transcription factor 3)
- CD46 (CD46 molecule)
- IDI1 (isopentenyl-diphosphate delta isomerase 1)
- GALNT1 (polypeptide N-acetylgalactosaminyltransferase 1)
- LIG4 (DNA ligase 4)
- ANXA1 (annexin A1)
- DSG2 (desmoglein 2)
- SRSF5 (serine and arginine rich splicing factor 5)
- GRHL1 (grainyhead like transcription factor 1)
- RCOR1 (REST corepressor 1)
- DLD (dihydrolipoamide dehydrogenase)
- TTC9 (tetratricopeptide repeat domain 9)
- SERPINB1 (serpin family B member 1)
- RWDD3 (RWD domain containing 3)
- CCNG2 (cyclin G2)
- KLK10 (kallikrein related peptidase 10)
- MAL2 (mal, T cell differentiation protein 2)
- CWH43 (cell wall biogenesis 43 C-terminal homolog)
- ELL2 (elongation factor for RNA polymerase II 2)
- UBE2V2 (ubiquitin conjugating enzyme E2 V2)
- RNF11 (ring finger protein 11)
- DSC2 (desmocollin 2)
- TAB2 (TGF-beta activated kinase 1 (MAP3K7) binding protein 2)
- DCK (deoxycytidine kinase)
- CLIP1 (CAP-Gly domain containing linker protein 1)
- ITGB8 (integrin subunit beta 8)
- DSP (desmoplakin)
- LGALS3 (galectin 3)
- MAST4 (microtubule associated serine/threonine kinase family member 4)
- ZMPSTE24 (zinc metallopeptidase STE24)
- VPS4B (vacuolar protein sorting 4 homolog B)
- UGP2 (UDP-glucose pyrophosphorylase 2)
- ADCYAP1R1 (ADCYAP receptor type I)
- HOPX (HOP homeobox)
- TWF1 (twinfilin actin binding protein 1)

Signature: Prostate_Shepherd08_50genes_3
TABLE IV. Top 50GenesUp-Regulatedin CD133? Cells FromHRPC (Ratio to CD133? Benign Samples)
